# autosomal dominant intellectual developmental disorder 45

Organism: Mus musculus
Source: Alliance of Genome Resources disease annotations
Evidence codes: IEA electronic annotation

An autosomal dominant intellectual developmental disorder that has material basis in heterozygous mutation in the CIC gene on chromosome 19q13.

Associated genes (1):
- Cic (capicua transcriptional repressor): implicated via orthology, IEA based on CIC (Hsa)

Identifier: DOID:0080236
Synonyms: autosomal dominant mental retardation 45; CIC-RELATED CONDITION; INTELLECTUAL DISABILITY, AUTOSOMAL DOMINANT 45; MRD45
Parent terms: is a autosomal dominant intellectual developmental disorder
